# Gckr (glucokinase regulatory protein)

Organism: Mus musculus
Source: ChIP-Atlas target genes
Method: ChIP-seq peaks within 1 kb of the transcription start site, averaged over public experiments; at most 1,000 genes are listed

Genes ranked by mean peak score (1000):
Dot1l Coq10b Gnas Eapp Chn1 Nacc2 Socs2 Mapk6 Ankrd40 Id1 Zfp719 Slc39a7 Rxrb Pdzd2 Kmt5c Nrep Mtmr14 Tbl1xr1 Sspn Cltc Wdfy1 Map9 Rev1 Rbpj Dpf2
Dclk1 Foxp2 Skil Hnrnpl Rdm1 Eif3d Btbd17 Usp32 Nr1d2 Ece2 Gpatch8 Slc4a8 Tpt1 Dnajb12 Eif4a1 Nme1 D5Ertd579e Eprs1 Map3k2 Tmem250 Hjurp A730008H23Rik Maz Pogz Hlcs
Get4 Atp2b1 Poldip3 Zfp433 Gm32687 Alyref2 Mtf2 Odc1 Esco1 Zfat Adnp Picalm Cox5a Klf4 Pacsin2 Ttc8 Per3 Gtf3c6 Camta1 Nup62 Il4i1b Atf5 Tctn1 Aff4 Dynlt2a2
Dynlt2a3 Ccny Crem Polr2a Rbks Cox20 Babam2 Dusp6 Ddx5 Cep95 Tcte3 Ermardl1 Herpud2 Cldn12 Mob4 Ermardl2 Mlip Sh3glb1 Sertad2 Fosl2 Pnrc1 Nfkbid Cdpf1 Gtf2a1 Vps29
Rad9b Prpf40a Arl6ip6 Wbp4 Lekr1 Elf1 Tnrc18 Sec62 Pigo Arhgef7 Cul5 Chrac1 Susd6 Slc1a4 Nedd4 Mstn Nsun6 Arl5b Zfyve16 Ddi2 Mex3b Ssbp2 Dixdc1 Tmco6 Slc44a1
Fchsd2 Fam168a Gmeb2 Cdk11b Prr12 Zmym5 Opa3 Ctnnb1 Vapa Zfp24 Rbm39 Trp53inp2 Cenpu Stx4a Pold3 Dcaf11 Tomm40 Leng8 Gspt1 Msi1 Hexim2 Ypel3 Ubn2 Htra2 Ilf3
Tmem65 Amdhd2 Prkab2 Smim14 Kat6a Ermard Nop14 Grk4 Dlg4 Khdrbs1 Prps1l3 Mipol1 Vps26a Lrtm2 Pmepa1 Csnk1g2 Pafah1b2 H3f3a Usp47 Cdkn2aip Tex14 Gadd45g Fasn Zfp119a Pum1
Top6bl Hmgn1 Nicol1 Dnajc16 Mmaa Zfp959 Msl1 Homer1 Ddx50 Zfp654 Mideas Cggbp1 Pierce2 Ccpg1 Cdk9 Etfrf1 Dnai7 Neo1 Jarid2 Ikzf5 Acadsb Psmd3 Myd88 Acaa1a Pop5
Fra10ac1 Smg7 R3hdm2 Oasl1 Tomt Rcan1 Lamtor1 Aebp2 Pcbp1 Secisbp2l Nampt Hspa8 Kmt2a Dnaja3 Fam76a Ulk2 Ccdc88a Pou2f1 Ino80d Polr1has Polr1h Rheb Nfatc2 Jakmip2 Tmem129
Tacc3 Dnaja1 Uspl1 Trib1 Nectin3 Ctcf Zfand3 Usp49 Sumo2 Gtf2e2 Frg2f1 Foxj3 Fndc3b Bmpr1a Tsc1 Mtcl3 Rptor Zfp148 Akap10 Sgf29 Map1lc3a Faap100 Zfp740 Fhip1b Etv5
Rusc2 Jund Npcd Ccar1 Cbx6 Ptma Asmt Tti2 Smox Ppp6r1 Bclaf1 Aspscr1 Wiz Hmgn2 Tnfaip3 Rps6ka5 Gpn3 Fam216a Scaf11 Rel Poglut3 Ndufs7 Dynlt1b D3Ertd751e Cdk20
Gorasp2 Dyrk1b Syncrip Srsf9 Kiz Ube2d3 Ptpdc1 Ywhaz Tor1aip2 Tor1aip1 Dynll2 Pole3 Nup210 4933430I17Rik Spag9 Dock7 Slc39a13 Cep120 Usp2 Hsp90aa1 Gmfb Ggt7 Chmp6 Bnip3l Tmem209
Ssmem1 Neurl4 Baz1b 2810408A11Rik Sgip1 Map1s Akap6 Mrpl44 Akirin1 Tut4 Snap91 Ubqln1 Esyt2 Diaph1 B3galnt2 Rhobtb1 Nuf2 Klf10 Dennd2a Ddx42 Ccdc47 C2cd5 A930033H14Rik Zbtb40 Ccno
Zfp553 Rfx3 Fndc9 Akt2 Nagk H2ax Utp3 Smad7 Clock Upk3a Slc35g1 Hbs1l Ppm1a U2surp Tpk1 Smarca4 Ppfia2 Slc16a6 Ncoa5 Mettl25 Creb5 Ccdc59 Atxn7l3 Arsg Ube2q1
Pcif1 Marchf7 Kcnip4 Qrich1 Zfp335 Trappc9 Oga Zbtb2 Tnpo1 Polg Naa60 Lrif1 Ntrk2 Epb41 Usp34 Jak2 Rev3l Rasgef1b Mcrs1 Grcc10 Dcp1a Birc5 Tob1 Stag1 Pou6f1
Mat2a Gabrb3 Tcf25 Rpl23 Phc2 Proser1 Nhlrc3 Ddx20 Wscd1 Tspan3 Serinc3 Tecpr2 Pnma1 Plxnb2 Hibadh Cinp Srp72 Rhbdd3 Ranbp2 Ewsr1 Rnf187 Pura Syt11 Mrpl30 Mitd1
Kmt2c Zswim6 Rrp12 Gpbp1 Celf6 Rnf115 Polr3c Map2k7 Tfg Mettl9 Sfr1 Gpr19 Fnip1 Trmt112 Tcf4 Prdx5 Neurod2 Klhl9 Ap1g1 Zfp706 Ptp4a1 Otud1 Mdm4 Add1 Fbxw7
Nat10 Luc7l2 Clk4 BC049762 Xpot Gnb2 Cfap298 Zfp219 Sptbn4 Cnot10 Zmym4 Tbcb Polr2i Slc10a7 Rbmxl1 Rsrc2 Kntc1 Bbs2 Ppp1cb Pik3ca Ep400 Tmem121b Cipc Zfp119b Ilrun
Zfp607b Zbtb10 Gatad2b Cnot6 Uba5 Ppp1r12a Acad11 Klhl24 E2f4 Arhgap35 Samd1 Nwd1 Kpna3 Casc3 Ube2n Thbs3 Nptn Mtx1 Ubash3b Timm13 Rps29 Mphosph9 Fnbp1l Mtrfr Mypop
Zmym2 Srrm2 Psip1 Pdzd8 Arhgap24 Seh1l Ppp1r15b Phlpp1 Negr1 Nap1l1 Synj1 Kmt2e Btbd8 Spty2d1 Rpl22 Rb1cc1 Hif1a Frat1 Smarcd1 Sde2 Gabpb1 Yeats2 Sik3 Kif1a Ralgapa1
Ccnc Nab1 Ccni Brd4 2010109A12Rik Vamp4 Rcc2 Rbfox2 H3c15 H3c14 H2ac19 H2ac18 Dusp4 Brwd1 Braf Abi2 Ythdc1 Ptprj Mia3 Med23 Fdxacb1 Bdh1 Cfap68 Zfp664 Tmem181a
Spin1 Klf9 Ccdc92 Ascc3 Pusl1 Acap3 Pim1 Phip Nup58 Galnt11 Dhx8 Clptm1 Brpf1 Sptan1 Sppl3 Nup153 Kmt2b Kdm2a Fam162a Etnk1 Mix23 Trir Jade1 Fam8a1 Uchl5
Uba6 Timp2 Ro60 Rab1a Dyrk1a Zswim7 Ube4b Ttc19 Pcbp2 Rnf24 Atad2b Tbc1d7 Afg2a Nudt6 Lmnb2 Glcci1 Enah Elp5 Ctdnep1 Crtac1 Ubtd2 Hspe1 Hspd1 Yif1b N4bp2
Hcfc2 Epn1 Dynlt1f Dynlt1c Wdr36 Srek1 Rictor Adissp Zfp280d Mageb3 Ctdspl2 Zfp608 Ssu72 Serinc1 Ing3 Fam98b Dffb Cep104 Atxn7l2 Amotl2 Wwc2 Sc5d Pemt Lonrf2 Coa7
Btg1 Agbl5 Tubgcp3 Noct H4c3 H4c14 Zfp142 Rnf103 Naa35 Kdm2b Ccdc126 Bod1l Bcs1l Zranb2 Zfp385b Upf2 Pcyt1a Rfx1 Eif3j2 Eif3j1 Dedd Usp53 Ccdc107 Ppp3cb Optc
Nsun4 Bhlhe40 Pisd Gls2 Tpp2 Itgb1 Dclre1b Atrn Ap4b1 Trappc8 Nuak1 Fam13b Copb1 Atrnl1 Arhgap26 Trappc2b Zfp386 Ran Unc79 Srsf2 Mturn Mfsd11 Bcl7a Atp6v0d1 Tlk2
Nr4a1 Tbcel Pcdh18 Nfyc Larp4 Nelfa Gucy1b2 Kbtbd2 Fbxo6 Rbm25 Slc35h1 Scd2 Rrp1 Qki Ndufs4 Fam131a Mysm1 Ccdc184 Brd10 Ppp4r3b Atxn7l3b Atg101 Tmem175 Sirt1 Prelid3a
Gak Frat2 Dgcr6 Hk1 Eif2s1 Atp6v1d Anks1b Pigz Ino80e Hirip3 Crebl2 Arrb1 Ankrd10 Ubn1 Trim39 Tmem41b Sugt1 Rundc3a Rnf139 Hp1bp3 Hcn4 Gpc1 Glyr1 Ctdsp2 Zfp622
Vps37d Rad51c Prrc2a Lsm1 Bag4 Stard3nl Ptbp1 Plcg1 Btbd7 Thrap3 Mapkapk5 Kansl3 Inpp5k Hey1 Dgat1 Ddx41 Tmem39b Sav1 Psmd12 Ist1 H3f3b Ubxn1 Tmem198 Sik2 Rap2a
Prpf40b Maff Chpf Cetn3 Bptf Birc2 Baiap2 Tiparp Tinf2 Scaf4 Nfkbia Mycn Srrd Mbd4 Ift122 Hps4 Smarcad1 Slc25a36 Rimbp3 Polr2e Osbpl8 Epb41l2 Vps18 Ppp1r10 Mtmr6
Mrps18b Med9 Gosr2 Fam124a Eftud2 Dnaaf19 Apbb1 Sertad1 Polk Fem1b Cry2 Cert1 Bach1 Alkbh3 Zc3h14 Tst Slc38a2 Rsbn1 Rab6a Mpst Pradc1 Golm2 Cct7 Tbrg4 Sema6a
Jmjd1c Eif4g1 Yju2b Bmyc Birc6 Zer1 Klhl7 Clcn3 Anks3 Aftph Dnaaf8 Sp3 Pum2 P4ha1 Kctd20 Csrnp2 Leo1 LTO1 Agfg1 Zfp598 Mbtps1 Fam227b Dtwd1 Atp5mc2 Zfp101
Prrt4 Exoc5 Cfap20 Ap5m1 Strn3 Sod1 Ppme1 Phf20 Kcnn2 Fitm2 C2cd3 Arf6 Ap4s1 Abl2 AW551984 Ubald2 Ppargc1b Pbld2 Leprotl1 Hnrnph3 Agap1 Actr10 Zfp523 Yipf2 Timm29
Rmi1 Pafah1b1 Irf2bpl Hnrnpk H4c11 Foxp4 Fbxo11 Cdh10 Zfp687 Virma Ube2j1 E2f5 Dtna Dhx35 Ccng2 Wtap Ubtd1 Ptpn2 Mms19 Lmbrd1 Dnajc25 Ccnl1 C9orf72 Zfp628 Pgm2l1
Nin Myo1h Msi2 Jun H3c6 Bmi1 Zc3h10 Uck1 Setd7 Rpia Heca Leng9 Entpd5 Ccdc9 Bbs5 Bbof1 Ubald1 Trim28 Fam227a Epc1 Cby1 Arrb2 Tmem120b Rbm33 Pfn2
Ifrd1 Fxr1 Clcn4 Cbx5 Cabp1 Vamp3 Ttc3 Tram1 Sox12 Pigp Mtmr4 Marchf6 Bms1 Bcl6 Adnp2 Trmt2a Smad1 Sac3d1 Rasa1 Ranbp1 Nbeal1 Atp2a2 Zkscan2 Usp9x Tdp2
Srrm1 Nup93 Acot13 Zhx3 Hivep1 Cgref1 Cdc73 Yars1 Trim9 S100pbp Rnf138 Mpp4 Dennd5b Wdr53 Wdfy2 Usp4 Txnl4b Stk32c Rnf7 Pm20d2 Nsun3 Map3k10 Fbxo45 Egln2 Dusp1
Dhx38 Ufl1 Tmed2 Srsf7 Srd5a3 Rsf1 Rhoq Mvd Mrpl39 Aamdc 4933402D24Rik Tnpo2 Eef2k Dapk1 Clptm1l Acvr1b Slc37a4 Rabgef1 Fus Dguok BC048403 Appl1 Abca2 Zfp781b Tmx4
Sntg1 Slain2 Sec31a Rpl3 Ring1 Mtcl1 Ice1 Gm3055 Gga1 Stk35 Slc33a1 Mapk8 Denr Vps26c Stim1 Oxnad1 Kremen1 Erc1 Dynll1 Dph3 Ctbp1 Zfp207 Utp14b Ppp2ca Hectd1
Chgb Arf3 Acsl3 Zfp292 Prdx1 Gramd1a Cpe Stau1 Samd4b Polr3f Pkm Pan3 Ninj1 Ndufa5 Mrpl34 Lyrm1 Keap1 Gmfg Dzank1 Dcun1d3 Cc2d1b Auh Asb15 Asah1 Abhd8
